Organism: Rattus norvegicus
Source: Gene Ontology annotations
Aspect: biological process
Evidence codes: IDA direct assay; IEA electronic annotation; IMP mutant phenotype; ISO sequence orthology; ISS sequence or structural similarity

Genes annotated directly (29):
- Il18 (interleukin 18): involved in, IDA PMID:20644901
- Serpine1 (serpin family E member 1): involved in, IMP PMID:15828931
- Acvr1b (activin A receptor type 1B): involved in, IMP PMID:27477354
- Mir21 (microRNA 21): involved in, IDA PMID:29084974
- Dicer1 (dicer 1 ribonuclease III): involved in, IMP PMID:24337369
- Itga2 (integrin subunit alpha 2): involved in, IMP PMID:10867645
- Mkx (mohawk homeobox): acts upstream of or within, ISO
- Mir149 (microRNA 149): involved in, IDA (occurs in fibroblast) PMID:28627609
- Mrtfa (myocardin related transcription factor A): involved in, IMP PMID:23325387; IMP PMID:31928221
- Uts2 (urotensin 2): involved in, IDA PMID:17184580; IDA PMID:18475149
- Ccn2 (cellular communication network factor 2): involved in, IMP PMID:19570811
- Rgcc (regulator of cell cycle): acts upstream of, ISO
- Ccl2 (C-C motif chemokine ligand 2): involved in, IDA PMID:8663511
- Inhba (inhibin subunit beta A): involved in, IDA PMID:27477354
- Serpinb7 (serpin family B member 7): involved in, IMP PMID:21945418
- Ddr2 (discoidin domain receptor tyrosine kinase 2): involved in, IDA PMID:24938620; IMP PMID:26674152
- Pdgfb (platelet derived growth factor subunit B): involved in, IMP PMID:15358192
- Tnfrsf12a (TNF receptor superfamily member 12A): involved in, IMP PMID:23325387
- Arrb2 (arrestin, beta 2): involved in, IMP PMID:28274926
- Cbx8 (chromobox 8): involved in, IMP PMID:23572236
- Gli2 (GLI family zinc finger 2): involved in, IMP PMID:26823780
- Larp6 (La ribonucleoprotein 6, translational regulator): involved in, IEA; ISO
- Ucn (urocortin): involved in, IDA PMID:11087261
- Ltbp1 (latent transforming growth factor beta binding protein 1): involved in, IMP PMID:9607192
- Myb (MYB proto-oncogene, transcription factor): involved in, IMP PMID:15534927
- Eng (endoglin): involved in, IMP PMID:20156938
- Pdgfrb (platelet derived growth factor receptor beta): involved in, IMP PMID:15978205
- Tgfb1 (transforming growth factor, beta 1): involved in, IMP PMID:26923362; ISS; IEA; ISO
- Ihh (Indian hedgehog signaling molecule): acts upstream of or within, ISO

Genes annotated directly: involved in, ISO (6):
Wnt4, Vim, Serpinf2, F2, Prdx5, Scx

Genes annotated directly: involved in, ISS; ISO (5):
- Bmp4 (bone morphogenetic protein 4)
- Creb3l1 (cAMP responsive element binding protein 3-like 1)
- F2r (coagulation factor II (thrombin) receptor)
- Suco (SUN domain containing ossification factor)
- Tgfb3 (transforming growth factor, beta 3)

GO term: positive regulation of collagen biosynthetic process
Any process that activates or increases the frequency, rate or extent of the chemical reactions and pathways resulting in the formation of collagen, any of a group of fibrous proteins of very high tensile strength that form the main component of connective tissue in animals.
Identifier: GO:0032967
Synonyms: positive regulation of collagen anabolism; positive regulation of collagen biosynthesis; positive regulation of collagen formation; positive regulation of collagen synthesis
Parent terms: is a positive regulation of biosynthetic process; is a positive regulation of collagen metabolic process; is a regulation of collagen biosynthetic process
Regulates: positively regulates collagen biosynthetic process
